GO term: isoleucine transport
Species: Canis lupus familiaris
Database: Gene Ontology annotations
Description: The directed movement of isoleucine, (2R*,3R*)-2-amino-3-methylpentanoic acid, into, out of or within a cell, or between cells, by means of some agent such as a transporter or pore.
Identifier: GO:0015818
Parent terms: is a branched-chain amino acid transport; is a neutral amino acid transport
Aspect: biological process
Evidence codes: IEA electronic annotation

Genes annotated directly (3):
- SLC7A5 (solute carrier family 7 member 5): involved in, IEA
- SLC43A2 (solute carrier family 43 member 2): involved in, IEA
- SLC3A2 (solute carrier family 3 member 2): involved in, IEA
